sulfur dioxygenase activity
Dictyostelium discoideum, Gene Ontology annotations

Catalysis of the reaction: S-sulfanylglutathione + O2 + H2O = sulfite + glutathione + 2 H+.

Identifier: GO:0050313
Synonyms: sulphur dioxygenase activity
Parent terms: is a oxidoreductase activity, acting on single donors with incorporation of molecular oxygen, incorporation of two atoms of oxygen
Aspect: molecular function
Evidence codes: IBA biological aspect of ancestor; IEA electronic annotation

Genes annotated directly (1):
- gloB2 (beta-lactamase domain-containing protein): enables, IEA; IBA
